Joints
Homo sapiens, miEAA, miRWalk Organs mature

microRNAs (2):
hsa-miR-19a-3p, hsa-miR-19b-3p
